ATPase activity
Homo sapiens, miEAA, miRPathDB GO Molecular function mature

microRNAs (15):
- hsa-miR-100-5p
- hsa-miR-16-5p
- hsa-miR-192-5p
- hsa-miR-193b-3p
- hsa-miR-197-3p
- hsa-miR-215-5p
- hsa-miR-222-3p
- hsa-miR-324-3p
- hsa-miR-331-3p
- hsa-miR-615-3p
- hsa-miR-877-3p
- hsa-miR-92a-3p
- hsa-miR-941
- hsa-miR-99a-5p
- hsa-miR-99b-5p
